# GW743024X

Organism: Homo sapiens
Source: Probes & Drugs

Targets (50):
- AAK1 (AP2 associated kinase 1): inhibitor; biochemical pActivity 6.05
- ADCK1 (aarF domain containing kinase 1): inhibitor; biochemical pActivity 5.69
- AXL (AXL receptor tyrosine kinase): inhibitor; biochemical pActivity 5.68
- BMP2K (BMP2 inducible kinase): inhibitor; biochemical pActivity 5.85
- BTK (Bruton tyrosine kinase): inhibitor; biochemical pActivity 5.99
- BUB1 (BUB1 mitotic checkpoint serine/threonine kinase): inhibitor; biochemical pActivity 5.81
- CAMKK2 (calcium/calmodulin dependent protein kinase kinase 2): inhibitor; biochemical pActivity 5.98
- CDK7 (cyclin dependent kinase 7): inhibitor; biochemical pActivity 6.4
- CHEK1 (checkpoint kinase 1): inhibitor; biochemical pActivity 5.71
- CLK1 (CDC like kinase 1): inhibitor; biochemical pActivity 5.92
- CSK (C-terminal Src kinase): inhibitor; biochemical pActivity 5.97
- CSNK2A1 (casein kinase 2 alpha 1): inhibitor; biochemical pActivity 5.7
- CSNK2A3 (casein kinase 2 alpha 3): inhibitor; biochemical pActivity 5.7
- EPHA2 (EPH receptor A2): inhibitor; biochemical pActivity 5.99
- EPHA4 (EPH receptor A4): inhibitor; biochemical pActivity 6.08
- EPHA5 (EPH receptor A5): inhibitor; biochemical pActivity 6.3
- EPHB1 (EPH receptor B1): inhibitor; biochemical pActivity 6.04
- EPHB2 (EPH receptor B2): inhibitor; biochemical pActivity 6.4
- EPHB3 (EPH receptor B3): inhibitor; biochemical pActivity 5.79
- EPHB4 (EPH receptor B4): inhibitor; biochemical pActivity 6.51
- ERCC2 (ERCC excision repair 2, TFIIH core complex helicase subunit): inhibitor; biochemical pActivity 6.81
- FER (FER tyrosine kinase): inhibitor; biochemical pActivity 6.37
- FLT4 (fms related receptor tyrosine kinase 4): inhibitor; biochemical pActivity 5.92
- GAK (cyclin G associated kinase): inhibitor; biochemical pActivity 6.38
- GSK3A (glycogen synthase kinase 3 alpha): inhibitor; biochemical pActivity 6.28
- GSK3B (glycogen synthase kinase 3 beta): inhibitor; biochemical pActivity 6.2
- HCK (HCK proto-oncogene, Src family tyrosine kinase): inhibitor; biochemical pActivity 5.78
- HSPB1 (heat shock protein family B (small) member 1): cellular pActivity 7.06
- MAPK11 (mitogen-activated protein kinase 11): inhibitor; biochemical pActivity 5.93
- MAPK14 (mitogen-activated protein kinase 14): inhibitor; biochemical pActivity 6.23; cellular pActivity 7.8
- MAPKAPK2 (MAPK activated protein kinase 2): inhibitor; biochemical pActivity 6.04
- PAK4 (p21 (RAC1) activated kinase 4): inhibitor; biochemical pActivity 5.95
- PAK6 (p21 (RAC1) activated kinase 6): inhibitor; biochemical pActivity 5.77
- PKN1 (protein kinase N1): inhibitor; biochemical pActivity 5.81
- PKN3 (protein kinase N3): inhibitor; biochemical pActivity 5.99
- PLK4 (polo like kinase 4): inhibitor; biochemical pActivity 6.15
- PRKAA1 (protein kinase AMP-activated catalytic subunit alpha 1): inhibitor; biochemical pActivity 6.1
- PRKAA2 (protein kinase AMP-activated catalytic subunit alpha 2): inhibitor; biochemical pActivity 5.87
- PRKAG1 (protein kinase AMP-activated non-catalytic subunit gamma 1): inhibitor; biochemical pActivity 6.41
- PRKAG2 (protein kinase AMP-activated non-catalytic subunit gamma 2): inhibitor; biochemical pActivity 6.12
- PRKCQ (protein kinase C theta): inhibitor; biochemical pActivity 5.72
- PTK2 (protein tyrosine kinase 2): inhibitor; biochemical pActivity 6.14
- PTK2B (protein tyrosine kinase 2 beta): inhibitor; biochemical pActivity 6.33
- RET (ret proto-oncogene): inhibitor; biochemical pActivity 6.1
- RPS6KA3 (ribosomal protein S6 kinase A3): inhibitor; biochemical pActivity 5.71
- RPS6KA6 (ribosomal protein S6 kinase A6): inhibitor; biochemical pActivity 6.28
- SIK2 (salt inducible kinase 2): inhibitor; biochemical pActivity 5.94
- TNK1 (tyrosine kinase non receptor 1): inhibitor; biochemical pActivity 6.3
- TNK2 (tyrosine kinase non receptor 2): inhibitor; biochemical pActivity 6.29
- YES1 (YES proto-oncogene 1, Src family tyrosine kinase): inhibitor; biochemical pActivity 6.32
